optic atrophy
Mus musculus, Rat Genome Database disease ontology annotations

An optic nerve disease that is characterized the death of the retinal ganglion cell axons that comprise the optic nerve.

Identifier: DOID:5723
Synonyms: atrophy of optic disc
Parent terms: is a optic nerve disease; is a Atrophy
Child terms with annotated genes: deafness-dystonia-optic neuronopathy syndrome (2); infantile cerebellar-retinal degeneration (2); spastic ataxia (58); Warburg micro syndrome (4); SPOAN syndrome (1); mitochondrial DNA depletion syndrome 16B (1); Halperin-Birk syndrome (1); episodic mitochondrial myopathy with optic atrophy and reversible leukoencephalopathy (1); PEHO syndrome (3); X-linked mental retardation Gustavson type (1); childhood-onset dystonia with optic atrophy and basal ganglia abnormalities (1); 3-methylglutaconic aciduria type 3 (2); Behr syndrome (1); Childhood-onset Neurodegeneration with Ataxia, Tremor, Optic Atrophy, and Cognitive Decline (1); Progressive Encephalopathy with Amyotrophy and Optic Atrophy (1); Hereditary Optic Atrophies (65); CAPOS Syndrome (1); Neurodegeneration with Ataxia and Late-Onset Optic Atrophy (1); NEURODEVELOPMENTAL DISORDER PLUS OPTIC ATROPHY (1); ATAXIA, SPASTIC, CHILDHOOD-ONSET, AUTOSOMAL RECESSIVE, WITH OPTIC ATROPHY AND MENTAL RETARDATION (1); NEURODEGENERATION, INFANTILE-ONSET, WITH OPTIC ATROPHY AND BRAIN ABNORMALITIES (1)
Evidence codes: IAGP association of genotype and phenotype; ISO sequence orthology

Genes annotated directly (196):
- Crb1: ISO from ClinVar PMID:25741868
- Rp9: ISO from ClinVar PMID:25741868
- Fbln5: ISO from ClinVar PMID:19194475
- Tmem63a: ISO from ClinVar PMID:25741868
- Pcare: ISO from ClinVar PMID:25741868
- Rgr: ISO from ClinVar PMID:25741868
- Ctnnd2 (catenin delta 2): ISO from ClinVar PMID:25741868
- Cngb1: ISO from ClinVar PMID:25741868
- Lrp2: ISO from ClinVar PMID:24406863
- Invs: ISO from ClinVar PMID:25741868
- Cwc27: ISO from ClinVar PMID:25741868
- Nphp4: ISO from ClinVar PMID:25741868
- Adgrv1: ISO from ClinVar PMID:25741868
- Prom1: ISO from ClinVar PMID:24265693
- Chd4 (chromodomain helicase DNA binding protein 4): ISO from ClinVar PMID:25741868
- Atp1a3: ISO from ClinVar PMID:25741868
- Hexb: ISO from ClinVar PMID:25741868
- Espn: ISO from ClinVar PMID:25741868
- Arl6 (ADP-ribosylation factor-like 6): ISO from ClinVar PMID:25741868
- Amer1: ISO from ClinVar PMID:25741868
- Rom1: ISO from ClinVar PMID:25741868
- Csf1r: ISO from ClinVar PMID:24120500
- Lama1: ISO from ClinVar PMID:25741868
- Pgk1: ISO from ClinVar PMID:25741868
- Rlbp1: ISO from ClinVar PMID:25741868
- Ddx3x: ISO from ClinVar PMID:25741868
- Tubgcp6: ISO from ClinVar PMID:25741868
- Wdr19: ISO from ClinVar PMID:25741868
- Sos1: ISO from ClinVar PMID:25741868
- Zfp423: ISO from ClinVar PMID:25741868
- Atad3a: ISO from ClinVar PMID:25741868
- Grm6: ISO from ClinVar PMID:25741868
- Pex1: ISO from ClinVar PMID:10447258
- Wdr45: ISO from ClinVar PMID:23176820
- Cc2d2a: ISO from ClinVar PMID:17576681
- Mecr: ISO from ClinVar PMID:17576681
- Myo7a: ISO from ClinVar PMID:24033266
- Rab28: ISO from ClinVar PMID:25741868
- Alg1: ISO from ClinVar PMID:25741868
- Ndufs2: ISO from ClinVar PMID:17576681
- Ssbp1: ISO from ClinVar PMID:25741868
- Otx2: ISO from ClinVar PMID:25741868
- Echs1 (enoyl Coenzyme A hydratase, short chain, 1, mitochondrial): ISO from ClinVar PMID:25741868
- Cspp1: ISO from ClinVar PMID:25741868
- Lca5: ISO from ClinVar PMID:25741868
- Pcdh15: ISO from ClinVar PMID:24033266
- Rpgrip1l: ISO from ClinVar PMID:25741868
- Dnm1l: ISO from CTD PMID:17460227
- Afg3l2: ISO from ClinVar PMID:25741868
- Eef1a2: ISO from ClinVar PMID:25741868
- Cdhr1: ISO from ClinVar PMID:25741868
- Ush1g: ISO from ClinVar PMID:24033266
- Dthd1: ISO from ClinVar PMID:25741868
- Opa1: IAGP from MouseDO; ISO from ClinVar PMID:11440988; ISO PMID:16735988
- mt-Nd4: ISO from ClinVar PMID:10976107
- Cntnap1: ISO from ClinVar PMID:25741868
- Cep290: ISO from ClinVar PMID:25741868
- Pros1: ISO from ClinVar PMID:25741868
- Slbp: ISO from CTD PMID:30695021
- Efemp1: ISO from ClinVar PMID:25741868
- Ttpa: ISO from ClinVar PMID:25741868
- Wfs1 (wolframin ER transmembrane glycoprotein): ISO from ClinVar PMID:10521293; ISO PMID:23595122
- Pnpla6: ISO from ClinVar PMID:25741868
- Ift172 (intraflagellar transport 172): ISO from ClinVar PMID:25741868
- Nadk2 (NAD kinase 2, mitochondrial): ISO from ClinVar PMID:25741868
- Kif3b: ISO from ClinVar PMID:25741868
- Opa3 (optic atrophy 3): ISO from ClinVar PMID:25741868
- Cacna1c: ISO from ClinVar PMID:25741868
- Tmem126a: ISO from ClinVar PMID:25741868
- Sclt1: ISO from ClinVar PMID:25741868
- Alms1: ISO from ClinVar PMID:25741868
- Nbas: ISO from ClinVar PMID:25741868
- Poc5: ISO from ClinVar PMID:25741868
- Tbcd (tubulin-specific chaperone d): ISO from CTD PMID:27666370
- D630045J12Rik: ISO from ClinVar PMID:25741868
- Gls: ISO from ClinVar PMID:25741868
- Ift74: ISO from ClinVar PMID:25741868
- Abhd12: ISO from ClinVar PMID:25741868
- Bbs10: ISO from ClinVar PMID:25741868
- Slc5a6: ISO from ClinVar PMID:25741868
- Arid1b: ISO from ClinVar PMID:25741868
- Camta1 (calmodulin binding transcription activator 1): ISO from ClinVar PMID:25741868
- Samd11: ISO from ClinVar PMID:25741868
- Cep19: ISO from ClinVar PMID:25741868
- Ahi1: ISO from ClinVar PMID:18054307
- Ttll5 (tubulin tyrosine ligase-like family, member 5): ISO from ClinVar PMID:25741868
- Reep6: ISO from ClinVar PMID:25741868
- Trnt1 (tRNA nucleotidyl transferase, CCA-adding, 1): ISO from ClinVar PMID:25741868
- Rp1: ISO from ClinVar PMID:18791550
- Pias3 (protein inhibitor of activated STAT 3): ISO from ClinVar PMID:25741868
- Slc25a46 (solute carrier family 25, member 46): ISO from ClinVar PMID:25741868; ISO from CTD PMID:26168012
- Stk4: ISO from ClinVar PMID:22174160
- Pank2: ISO from ClinVar PMID:25741868
- Mief1: ISO from ClinVar PMID:25741868
- Cask: ISO from ClinVar PMID:18414213
- Dync2h1: ISO from ClinVar PMID:25741868
- Zfp513 (zinc finger protein 513): ISO from ClinVar PMID:25741868
- Sdhb: ISO from ClinVar PMID:25741868
- Mtrfr: ISO from ClinVar PMID:25741868
- Hibch: ISO from ClinVar PMID:25741868
- Abca4: ISO from ClinVar PMID:10090887
- Isca2: ISO from ClinVar PMID:25539947
- Rpl24 (ribosomal protein L24): IAGP from MouseDO
- Bicd2: ISO from ClinVar PMID:25741868
- Mrps34: ISO from ClinVar PMID:25741868
- Spata7: ISO from ClinVar PMID:25741868
- Dnajc30: ISO from ClinVar PMID:25741868
- Pex6: ISO from ClinVar PMID:15542397
- Ush1c: ISO from ClinVar PMID:12136232
- Nmnat1: ISO from CTD PMID:22842229
- Unc80: ISO from ClinVar PMID:28492532
- Cnga3: ISO from ClinVar PMID:11536077
- Plk4 (polo like kinase 4): ISO from ClinVar PMID:25741868
- Fdxr: ISO from ClinVar PMID:25741868
- Abcc6: ISO from ClinVar PMID:15723264
- Aco2: ISO from ClinVar PMID:25741868
- Flvcr1: ISO from ClinVar PMID:25741868
- Ush2a: ISO from ClinVar PMID:10729113
- mt-Tk: ISO from ClinVar PMID:12784281
- mt-Nd1: ISO from ClinVar PMID:10976107
- Rbp3: ISO from ClinVar PMID:19074801
- Sema4a: ISO from ClinVar PMID:24265693
- Foxp1: ISO from ClinVar PMID:25741868
- Surf1 (surfeit gene 1): ISO from ClinVar PMID:10443880
- Inpp5e: ISO from ClinVar PMID:25741868
- Lrit3: ISO from ClinVar PMID:25741868
- Pex5: ISO from ClinVar PMID:25741868
- Bbs9: ISO from ClinVar PMID:25741868
- Nr2e3: ISO from ClinVar PMID:25741868
- Phyh: ISO from ClinVar PMID:25133751
- Kif1a: ISO from ClinVar PMID:25265257
- Ubr5: ISO from ClinVar PMID:23029623
- Zfp408: ISO from ClinVar PMID:25741868
- Pde6c: ISO from ClinVar PMID:25741868
- Topors: ISO from ClinVar PMID:25741868
- Oat (ornithine aminotransferase): ISO from ClinVar PMID:25741868
- Idh3b: ISO from ClinVar PMID:25741868
- Ndufa10: ISO from ClinVar PMID:25741868
- Slc19a2: ISO from ClinVar PMID:19643445
- Wdpcp: ISO from ClinVar PMID:25741868
- mt-Atp6: ISO from ClinVar PMID:25741868
- Rb1: ISO from ClinVar PMID:25741868
- Col9a1: ISO from ClinVar PMID:25741868
- Sdha: ISO from ClinVar PMID:25741868
- Mertk: ISO from ClinVar PMID:22939401
- Twnk (twinkle mtDNA helicase): ISO from ClinVar PMID:25741868
- Mks1 (MKS transition zone complex subunit 1): ISO from ClinVar PMID:25741868
- Ift140: ISO from ClinVar PMID:25741868
- Cacna1f: ISO from ClinVar PMID:11281458
- Tubgcp4 (tubulin, gamma complex component 4): ISO from ClinVar PMID:25741868
- Col2a1 (collagen, type II, alpha 1): ISO from ClinVar PMID:25741868
- Kcnv2: ISO from ClinVar PMID:25741868
- Adgra3: ISO from ClinVar PMID:25741868
- Stag2: ISO from ClinVar PMID:25741868
- Col4a1: ISO from ClinVar PMID:25741868
- Slc52a2: ISO from ClinVar PMID:22864630
- Ryr1: ISO from ClinVar PMID:10051009
- Tspan12: ISO from ClinVar PMID:25741868
- Naaladl1: ISO from ClinVar PMID:25741868
- Pex26: ISO from ClinVar PMID:25741868
- Cep250: ISO from ClinVar PMID:25741868
- Gpr179: ISO from ClinVar PMID:22325361
- Arhgef18 (Rho/Rac guanine nucleotide exchange factor 18): ISO from ClinVar PMID:25741868
- mt-Co1: ISO from ClinVar PMID:28027978
- Clrn1: ISO from ClinVar PMID:20717163
- Scaper (S phase cyclin A-associated protein in the ER): ISO from ClinVar PMID:25741868
- Ndufs3: ISO from CTD PMID:14729820
- Rgs9: ISO from ClinVar PMID:25741868
- Usp45: ISO from ClinVar PMID:25741868
- Ap5z1: ISO from ClinVar PMID:25741868
- Trappc4: ISO from ClinVar PMID:25741868
- Tuba1a: ISO from ClinVar PMID:25741868
- Whrn: ISO from ClinVar PMID:24033266
- Rp1l1: ISO from ClinVar PMID:20826268
- Pdha1: ISO from ClinVar PMID:21914562
- Cep78: ISO from ClinVar PMID:25741868
- Btd (biotinidase): ISO from ClinVar PMID:10400129
- Gucy2e: ISO from ClinVar PMID:25741868
- Cyp4v3: ISO from ClinVar PMID:25741868
- Cabp4: ISO from ClinVar PMID:25741868
- Pax2: ISO from ClinVar PMID:25741868
- Nr2f1 (nuclear receptor subfamily 2, group F, member 1): ISO from ClinVar PMID:25741868
- Trpm1: ISO from ClinVar PMID:25741868
- Pax6: ISO from ClinVar PMID:25741868
- Rpgrip1: ISO from ClinVar PMID:25741868
- Vmn2r17: ISO from ClinVar PMID:17156103
- Rpgr: ISO from ClinVar PMID:25741868
- Mfn2: ISO from ClinVar PMID:25741868
- Cdh23: ISO from ClinVar PMID:24033266
- P3h2: ISO from ClinVar PMID:24172257
- Zfp236: ISO from ClinVar PMID:25741868
- Cct3: ISO from ClinVar PMID:25741868
- Rtn4ip1: ISO from ClinVar PMID:25741868
- Itm2b: ISO from ClinVar PMID:25741868
- Cacna2d4: ISO from ClinVar PMID:17576681
- Wdr81: ISO from ClinVar PMID:25741868

Genes annotated directly: ISO from ClinVar (5):
Camk2b, Lrpprc, Pls1, Pmpca, Scn2a

Further genes annotated to more specific terms (103):
Pik3r5, 1600014C10Rik, Dars2, Sptan1, Kcnma1, Dab1, Znhit3, Trp53, mt-Nd4l, Hars1, Ampd2, Coq4, Apoa4, Galc, Vwde, Polg2, Polr3a, Cep164, Pex10, Rab3gap1, Ndufaf5, mt-Cytb, Prickle3, Timm8a1, Sdccag8,
Cdk13, Exosc8, Cdk19, Pum1, mt-Co3, Lrat, Rab18, Borcs8, Nphp1, Sacs, Sod2, Fa2h, mt-Nd2, Rdh12, Scn8a, Ift54, Snf8, Prps1, Ddhd2, mt-Nd5, Syne2, Ttc21b, Ccdc88c, Gjc2, Cacna1g,
mt-Th, mt-Nd6, Igf1, Nkx6-2, Il1b, Cln6, Rpe65, Tmem67, Rab3gap2, Antxr1, Syne1, Naglu, Hpdl, Il1a, Ephx1, Rbmx, Tbc1d20, Elovl4, Kcna3, Atp1a2, Slc44a1, Ankfy1, Cacnb4, Tbce, Vamp1,
Parl, Tubb3, Ahdc1, Sec31a, Tgfbr1, mt-Nd3, Tmem218, Mtpap, Klc2, Iqcb1, 2700049A03Rik, Atp2b3, Mcat, Tuba4a, Yme1l1, Ttbk2, Stxbp1, Fat2, Fdx2, Dnmt1, Cyp7b1, Mars2, Cisd2, Apob, Kremen1,
Chp1, Kif1c, Setx
